# MP_ABNORMAL_PROSTATE_GLAND_MORPHOLOGY

Organism: Mus musculus
Source: MSigDB 2026.2.Mm, Mammalian Phenotype Ontology

any structural anomaly of the gland in males that secretes part of the seminiferous fluid

Members (64):
- Psap (prosaposin)
- Wdr77 (WD repeat domain 77)
- Nog (noggin)
- Hoxa10 (homeobox A10)
- Fem1b (fem 1 homolog b)
- Acp3 (acid phosphatase 3)
- Lhx3 (LIM homeobox protein 3)
- Cdkn1a (cyclin dependent kinase inhibitor 1A)
- Akap12 (A kinase anchor protein 12)
- Foxp3 (forkhead box P3)
- Hsd17b3 (hydroxysteroid (17-beta) dehydrogenase 3)
- Fgfr2 (fibroblast growth factor receptor 2)
- Ncoa1 (nuclear receptor coactivator 1)
- Cdkn1b (cyclin dependent kinase inhibitor 1B)
- Esr2 (estrogen receptor 2 (beta))
- Tgfb2 (transforming growth factor, beta 2)
- Ube3a (ubiquitin protein ligase E3A)
- Bmp4 (bone morphogenetic protein 4)
- Trim9 (tripartite motif-containing 9)
- Ulk3 (unc-51-like kinase 3)
- Usp11 (ubiquitin specific peptidase 11)
- Egr1 (early growth response 1)
- Atl3 (atlastin GTPase 3)
- Scrib (scribbled planar cell polarity)
- Ing2 (inhibitor of growth family, member 2)
- Msmb (beta-microseminoprotein)
- Hoxb13 (homeobox B13)
- Cyp19a1 (cytochrome P450, family 19, subfamily a, polypeptide 1)
- Lhb (luteinizing hormone beta)
- Rln1 (relaxin 1)
- Eaf2 (ELL associated factor 2)
- Rarg (retinoic acid receptor, gamma)
- Trp63 (transformation related protein 63)
- Prlr (prolactin receptor)
- Fkbp4 (FK506 binding protein 4)
- Mxi1 (MAX interactor 1, dimerization protein)
- Cyp11a1 (cytochrome P450, family 11, subfamily a, polypeptide 1)
- Lhcgr (luteinizing hormone/choriogonadotropin receptor)
- Kiss1r (KISS1 receptor)
- Cdkn1c (cyclin dependent kinase inhibitor 1C)
- Upk1a (uroplakin 1A)
- Nkx3-1 (NK3 homeobox 1)
- Pgbd1 (piggyBac transposable element derived 1)
- Extl3 (exostosin-like glycosyltransferase 3)
- Dync1li1 (dynein cytoplasmic 1 light intermediate chain 1)
- Tmprss11a (transmembrane protease, serine 11a)
- Thbs2 (thrombospondin 2)
- Serpinf1 (serine (or cysteine) peptidase inhibitor, clade F, member 1)
- Sfrp1 (secreted frizzled-related protein 1)
- Nrtn (neurturin)
- Srd5a2 (steroid 5 alpha-reductase 2)
- Stat5a (signal transducer and activator of transcription 5A)
- Pten (phosphatase and tensin homolog)
- Ahr (aryl-hydrocarbon receptor)
- Plag1 (pleiomorphic adenoma gene 1)
- Ghr (growth hormone receptor)
- Elac2 (elaC ribonuclease Z 2)
- Star (steroidogenic acute regulatory protein)
- Pdcd4 (programmed cell death 4)
- Prl (prolactin)
- Hoxa13 (homeobox A13)
- Ar (androgen receptor)
- Fgf10 (fibroblast growth factor 10)
- Pip (prolactin induced protein)

Exact source: MP:0001158
